Gene set: delayed
Species: Homo sapiens
Database: Harmonizome dataset GeneRIF Biological Term Annotations
Set type: biological term
Association: gene-biological term associations from literature-supported statements describing functions of genes
Measurement: association by literature curation

Genes (302):
TCF4, SLC16A2, ADORA2A, FGB, HSD17B1, MYOC, TNC, CHRNA5, HMOX1, F5, FGFR1, FSHB, RASSF3, ADRA2A, CD3G, IL1RN, MMP2, RELN, CTLA4, ABCB1, CCL5, LEP, NPPB, AMH, EDN1,
CYP2D6, SYK, AKT2, EIF2A, ERBB2, APOC1, ICAM1, SRSF1, SIRT1, PF4, REV3L, RAD17, TCL1A, NDUFA1, TLR4, CSNK1E, GJB5, BLM, KLK3, KITLG, APOC3, NPY, TAC1, SCN4A, GHRL,
HIF1A, ADRB2, HNRNPD, GH1, SLC6A4, VEGFA, FPR1, SLC8A1, BAX, APOE, CXCL10, PRKG1, ATP1A3, PCNA, CXCR4, CCR5, CLOCK, CDC25B, PLAU, MBP, CD3D, NF1, EPS15, MMP14, CX3CL1,
ATM, COL3A1, GLTP, ACKR1, ADAMTS13, MAP2K4, GCG, PTPN22, VASP, CEP152, CD9, GSTA1, PLG, CASP8, PTPN6, HDAC5, CEP192, APOB, KCNH1, HP, TRD, HYAL3, PRKAR2A, IFNG, PLCB1,
CBS, TNFRSF1B, CD151, MTOR, MCL1, DRD2, HTATIP2, CFTR, BAD, CCL3, NOTCH1, FABP1, APEX1, TNFSF13B, LCN2, FLT1, MET, KRT1, IGF1R, BCL3, SCN2A, CHRNA4, XIAP, VDR, PTK2B,
IL7R, TLCD3A, ATF4, PARP1, NTN1, TSHR, H2AX, RYR2, CHD3, NQO2, IL6, IL12B, CDKN2A, MAPK1, ADAM10, ACY1, KRT10, TARP, F2R, PTK2, EGFR, SERPINE1, FAM20A, VCAM1, LMNA,
DIABLO, ABCG2, NR1I2, OPA1, CXCL12, ITGA3, MIR146A, BCL2, GSTP1, IFNL3, SOD1, MKI67, AUH, HRC, NMNAT2, RS1, GJA1, NFKB1, WEE1, HTR3B, MIR574, STAT1, IL18, KCNH2, IL2,
RALGAPA1, KCNA2, CDC42, EDNRA, CXCR3, PLAT, FGG, PARP10, CAT, CD209, ATF5, CCL2, NPPA, IGSF1, ENO2, NOS3, C3, IL10, ITGB1, PRF1, KCNQ1, LTF, IL17A, SELP, RAD18,
CXCL8, KDR, C5, IGF1, UCP3, RNF8, CYP3A4, FOSL1, EPCAM, HTR2A, PPBP, SOD2, RIPK2, APC, OGG1, SORBS3, GEMIN2, CACNA1A, CD86, KCNE1, NOS2, SERPINA1, GRK6, TLX1, MYB,
IL16, F2, NOS1AP, ITGAV, MAPK14, RGS9BP, HTT, TMSB15A, SIK2, PKP2, CD81, APOC2, RAC1, PPP1CC, PROX1, RB1, MMP12, JAK2, APP, GSK3B, HAVCR1, MMP1, PRKN, STIL, CRP,
FAS, GIP, KLF1, MAPK8, MAPK3, IGFBP1, GSTM1, STAT5B, PTEN, BID, MGAT5, DLL4, CHI3L1, PTPN1, RUNX2, RETN, BIRC5, RPL11, CDH2, FCGR2A, SLC19A1, SPHK1, FN1, KNDC1, TNF,
BDNF, CLCN1, PPARG, BCL2L11, OPRM1, MIR214, EMD, IL2RA, AGTR1, DNM1L, PIK3CG, NLRP3, CD34, AKT1, PLCG1, KL, TP53, UTS2, ADIPOQ, IGFALS, NDUFV1, PHLDB2, CLU, HLA-DQA1, HGF,
AURKB, CCR2
